anauxetic dysplasia
Homo sapiens, Rat Genome Database disease ontology annotations

A spondyloepimetaphyseal dysplasia that is characterized by the prenatal onset of extreme short stature, an adult height of less than 85 cm, hypodontia, and mild mental retardation.

Identifier: DOID:0080942
Synonyms: anauxetic dysplasias
Parent terms: is a spondyloepimetaphyseal dysplasia; is a Dwarfism
Child terms with annotated genes: anauxetic dysplasia 1 (2); anauxetic dysplasia 2 (1); anauxetic dysplasia 3 (1)
Evidence codes: IAGP association of genotype and phenotype

Genes annotated directly (1):
- RMRP (RNA component of mitochondrial RNA processing endoribonuclease): IAGP from ClinVar PMID:11152140; IAGP from ClinVar PMID:11207361; IAGP from ClinVar PMID:12107819; 14 more

Further genes annotated to more specific terms (2):
- POP1 (POP1 ribonuclease P/MRP subunit)
- RMP64 (ribonuclease MRP subunit p64)
